Organism: Homo sapiens
Source: TFLink, small-scale evidence

Targets (8):
- ACKR1 (atypical chemokine receptor 1 (Duffy blood group)): inferred by curator [TRRUST]; PMID 29087512, 22122911
- ADH1A (alcohol dehydrogenase 1A (class I), alpha polypeptide): inferred by curator [TFactS_via_DoRothea]; PMID 22761861, 1620113
- ADH1B (alcohol dehydrogenase 1B (class I), beta polypeptide): inferred by curator [TFactS_via_DoRothea]; PMID 22761861, 1620113
- ADH1C (alcohol dehydrogenase 1C (class I), gamma polypeptide): inferred by curator [TFactS_via_DoRothea]; PMID 22761861, 1620113
- ALDOB (aldolase, fructose-bisphosphate B): inferred by curator [TRRUST]; PMID 29087512, 8383844
- CYP3A4 (cytochrome P450 family 3 subfamily A member 4): inferred by curator [TRRUST]; PMID 29087512, 18004209
- CYP7A1 (cytochrome P450 family 7 subfamily A member 1): inferred by curator [TRRUST]; PMID 8617210, 29087512
- ST6GAL1 (ST6 beta-galactoside alpha-2,6-sialyltransferase 1): inferred by curator [TFactS_via_DoRothea]; PMID 22761861, 1737800

Transcription factor: DBP (D-box binding PAR bZIP transcription factor)
